microRNA set: SRSF10
Species: Homo sapiens
Database: miEAA, NPInter mature

microRNAs (25):
hsa-miR-222-3p, hsa-miR-373-3p, hsa-miR-143-3p, hsa-miR-184, hsa-miR-520d-5p, hsa-miR-132-3p, hsa-miR-372-3p, hsa-miR-221-3p, hsa-miR-382-3p, hsa-miR-302b-3p, hsa-miR-154-3p, hsa-miR-331-3p, hsa-miR-520a-5p, hsa-miR-520e-3p, hsa-miR-183-3p, hsa-miR-433-3p, hsa-miR-4770, hsa-miR-6088, hsa-miR-362-5p, hsa-miR-302d-3p, hsa-miR-212-3p, hsa-miR-425-5p, hsa-miR-302a-3p, hsa-miR-500b-5p, hsa-miR-330-3p
